Organism: Macaca mulatta
Source: Gene Ontology annotations
Aspect: biological process
Evidence codes: IEA electronic annotation

Genes annotated directly: involved in, IEA (9):
ARL2, CAMSAP3, MAPRE3, GBA2, KIF21A, CAMSAP2, ABL1, PRUNE1, CAMSAP1

Further genes annotated to more specific terms (30):
AKAP9, ANKRD53, CDH5, CDK5RAP2, CKAP5, CLIP1, CLIP3, DCTN1, DRG1, FES, GIT1, INPP5J, LOC720054, MAPRE1, MECP2, NAT9, NAV3, NME7, NUMA1, PAK1, PSRC1, RPS3, SKA1, SLAIN1, SLAIN2,
SNCA, STMN2, TBCD, TOGARAM1, TUBB4A

GO term: regulation of microtubule polymerization
Any process that modulates the frequency, rate or extent of microtubule polymerization.
Identifier: GO:0031113
Parent terms: is a regulation of microtubule polymerization or depolymerization; is a regulation of protein polymerization; is a regulation of supramolecular fiber organization
Regulates: regulates microtubule polymerization
Child terms with annotated genes: regulation of microtubule nucleation (7); negative regulation of microtubule polymerization (8); positive regulation of microtubule polymerization (23)
